Set: SUS1
Organism: Saccharomyces cerevisiae
Source: YeastEnrichr library PPI Hubs BioGRID 2018
Set type: interaction partners of the named gene

Genes (118):
TAF9, CHC1, GAL11, RPL34A, CKS1, ATE1, HHT1, TAF5, VPS54, TDH1, CLC1, CAP1, SAC3, SFI1, SEM1, DIG1, RIE1, TAF10, DHH1, MEX67, PAA1, SFP1, TRA1, ASF1, XRN1,
SPT7, SGF73, MRPL13, RPL30, NAB2, CYR1, SRV2, HTA2, RPP1A, PAB1, STM1, RPT3, TDH2, RPO21, RVB2, SLF1, HTB2, CDC33, GCN5, MOT1, SCJ1, NOG1, SUS1, PBP1, CDC48,
PSP1, SPS1, RPL2A, DIT1, LSM12, MLP2, YKT6, SPT20, ADA2, TAF6, RPP2A, CAJ1, RPL14A, SSA3, ADR1, SPT3, STE12, RPL12A, SPT8, CLU1, RPL1A, SPT5, HTB1, TAF12, SGF11,
REG1, SUP35, RPP2B, KAR2, YRA1, TUB2, NMD2, HSP10, NGG1, YBR225W, NUP57, TIF4631, FBA1, PPN1, AHK1, HSF1, ADH1, HSP26, HFI1, PRE5, SGF29, RPT2, KXD1, NUP1, SSC1,
UBP8, RPP0, RBA50, YAP1, MKT1, CDC31, RPL20A, GFA1, RTC1, RPS9A, HTA1, OSH6, THP1, YOR296W, PBP4, UBI4, RPP1B, NOP58
